MP:0004777 abnormal phospholipid level
Mus musculus, Enrichr library MGI Mammalian Phenotype 2017

Set type: genes associated with a phenotype

Genes (28):
Abcg5, Agpat2, Opa3, Rgn, Pla2g3, Pctp, Sik3, Abcb11, Dgat2, Bscl2, Apoe, Lpin1, Plp1, Cftr, Elovl1, Bhmt, Npc2, Ptdss1, Lpcat1, Aldh3a2, Plpp3, Stard10, Sftpa1, Agpat4, Nphp3,
Prdx6, Abcg1, Npc1
